Factor: HHEX (Hematopoietically expressed homeobox)
Species: Drosophila melanogaster
Database: GTRD 18.06
Method: at least one ChIP-seq meta-cluster of the factor in the promoter, -1000 to +100 bp from the transcription start site

Bound genes (119):
- CG42353 (uncharacterized protein)
- AANATL7 (Arylalkylamine N-acetyltransferase-like 7)
- fray (frayed)
- Dys (Dystrophin)
- bbx (bobby sox)
- Obp99b (Odorant-binding protein 99b)
- Nepl19 (Neprilysin-like 19)
- Mcad (Medium-chain acyl-CoA dehydrogenase)
- asRNA:CR44512 (antisense RNA:CR44512)
- CG16956 (uncharacterized protein)
- CG5541 (uncharacterized protein)
- PKD (Protein Kinase D)
- CG12643 (uncharacterized protein)
- Rdh1 (Retinol dehydrogenase 1)
- ND-ASHI (NADH dehydrogenase (ubiquinone) ASHI subunit)
- eIF2Bbeta (eukaryotic translation initiation factor 2B subunit beta)
- CG32115 (uncharacterized protein)
- Chchd2 (Coiled-coil-helix-coiled-coil-helix domain containing 2)
- Moe (Moesin)
- FBgn0259700
- rdgC (retinal degeneration C)
- RpS14b (Ribosomal protein S14b)
- CG31431 (uncharacterized protein)
- lncRNA:CR31840 (long non-coding RNA:CR31840)
- RpS10b (Ribosomal protein S10b)
- Karl (karl)
- Tsp5D (Tetraspanin 5D)
- pigs (pickled eggs)
- Mgstl (Microsomal glutathione S-transferase-like)
- asRNA:CR46005 (antisense RNA:CR46005)
- Kal1 (Kallmann syndrome 1)
- Ac78C (Adenylyl cyclase 78C)
- yin (yin)
- CG5254 (uncharacterized protein)
- Mad (Mothers against dpp)
- aralar1 (aralar1)
- dlg1 (discs large 1)
- RpS15Aa (Ribosomal protein S15Aa)
- CG7768 (uncharacterized protein)
- OtopLa (Otopetrin-like a)
- dnc (dunce)
- Hsp27 (Heat shock protein 27)
- Mal-A5 (Maltase A5)
- CG32267 (uncharacterized protein)
- CG32767 (uncharacterized protein)
- CG7694 (uncharacterized protein)
- CG31174 (uncharacterized protein)
- Gs2 (Glutamine synthetase 2)
- amon (amontillado)
- lncRNA:CR43126 (long non-coding RNA:CR43126)
- Sptr (Sepiapterin reductase)
- CG8132 (uncharacterized protein)
- Reph (Regulator of eph expression)
- prage (prage)
- CG4829 (uncharacterized protein)
- GILT2 (Gamma-interferon-inducible lysosomal thiol reductase 2)
- Ubr3 (Ubr3 ubiquitin ligase)
- org-1 (optomotor-blind-related-gene-1)
- CG1142 (uncharacterized protein)
- CG7330 (uncharacterized protein)
- ph-p (polyhomeotic proximal)
- l(1)G0320 (lethal (1) G0320)
- CG45064 (uncharacterized protein)
- CG14207 (uncharacterized protein)
- Acsf2 (Acyl-CoA synthetase family member 2)
- Kah (Kahuli)
- Dpp10 (Dipeptidyl peptidase 10)
- ReepA (Receptor expression enhancing protein A)
- CG15747 (uncharacterized protein)
- bbg (big bang)
- Apoltp (Apolipoprotein lipid transfer particle)
- Pde6 (Phosphodiesterase 6)
- lncRNA:CR42794 (long non-coding RNA:CR42794)
- RpS5a (Ribosomal protein S5a)
- chb (chromosome bows)
- Wnt6 (Wnt oncogene analog 6)
- Syx4 (Syntaxin 4)
- CG2930 (uncharacterized protein)
- Dh31-R (Diuretic hormone 31 Receptor)
- CG43850 (uncharacterized protein)
- RpL34b (Ribosomal protein L34b)
- CG34417 (uncharacterized protein)
- out (outsiders)
- scaRNA:MeU5-C46 (small Cajal body-specific RNA : MeU5-C46)
- CG4586 (uncharacterized protein)
- twz (tiwaz)
- Ank2 (Ankyrin 2)
- Svil (Supervillin)
- RpS28b (Ribosomal protein S28b)
- ph-d (polyhomeotic distal)
- CG42784 (uncharacterized protein)
- Hexo2 (Hexosaminidase 2)
- Spn (Spinophilin)
- AsnS (Asparagine synthetase)
- fkh (fork head)
- Drat (Death resistor Adh domain containing target)
- stops (slow termination of phototransduction)
- nej (nejire)
- cpo (couch potato)
- PHDP (Putative homeodomain protein)
- MYPT-75D (Myosin phosphatase targeting subunit 75D)
- CG43658 (uncharacterized protein)
- CG12075 (uncharacterized protein)
- shep (alan shepard)
- Tob (Transducer of ERBB2)
- Ptpmeg2 (Protein tyrosine phosphatase Meg2)
- Nepl20 (Neprilysin-like 20)
- Src64B (Src oncogene at 64B)
- su(r) (suppressor of rudimentary)
- CG13501 (uncharacterized protein)
- lncRNA:CR44619 (long non-coding RNA:CR44619)
- FBgn0028336
- CBP (sarcoplasmic calcium-binding protein)
- lncRNA:CR44651 (long non-coding RNA:CR44651)
- lncRNA:CR42657 (long non-coding RNA:CR42657)
- CG45065 (uncharacterized protein)
- sls (sallimus)
- Ugalt (UDP-galactose transporter)
- Setd3 (SET domain containing 3)
